MMP3 (Homo sapiens): relations recorded in curated interaction databases

MMP3 interacts with ACAN (HPRD) [PMID 7998967]; APOE (IntAct/BioGRID) [PMID 26186194, 28514442, 33961781]; BCAN (BioGRID/HPRD) [PMID 10986281]; BMP4 (BioGRID) [PMID 33961781]; CCL13 (HPRD) [PMID 12149192]; CCL2 (HPRD) [PMID 12149192]; CCL7 (HPRD) [PMID 12149192]; CCL8 (HPRD) [PMID 12149192]; CLN5 (BioGRID) [PMID 26186194]; CLU (BioGRID) [PMID 26186194, 33961781]; DCN (HPRD) [PMID 9148753]; HAPLN1 (HPRD) [PMID 7694569]; HBD (BioGRID) [PMID 26186194]; IGFBP3 (HPRD) [PMID 7523391]; KIAA0319L (IntAct/BioGRID) [PMID 26186194, 28514442, 33961781]; LTBP1 (IntAct/BioGRID) [PMID 28514442, 33961781]; MEOX2 (IntAct/BioGRID) [PMID 25416956]; MMP10 (IntAct/BioGRID) [PMID 26186194, 28514442, 33961781]; MMP14 (BioGRID) [PMID 8804434]; NMU (BioGRID) [PMID 33961781]; NUCB1 (IntAct/BioGRID) [PMID 26186194, 28514442, 33961781]; PLG (HPRD) [PMID 9548733]; PRKN (BioGRID) [PMID 35256949]; PTPRS (IntAct/BioGRID) [PMID 26186194, 28514442, 33961781]; SERPINE1 (HPRD) [PMID 10967118].
MMP3 interacts with SPOCK1 (HPRD) [PMID 12810672]; SPOCK3 (BioGRID/HPRD) [PMID 11751414]; SPP1 (HPRD) [PMID 11375993]; TIGD7 (BioGRID) [PMID 33961781]; TIMP1 (BIND/BioGRID/HPRD) [PMID 8535233, 9288970, 12834347]; TIMP3 (IntAct/BioGRID/HPRD) [PMID 11827795, 26186194, 28514442]; TNFSF11 (HPRD) [PMID 15894268].